# increased brown adipose tissue amount

Organism: Mus musculus (genes given as human orthologs)
Source: Harmonizome dataset MPO Gene-Phenotype Associations
Set type: phenotype
Association: gene-phenotype associations from phenotyping studies of knockout mice
Measurement: association by various assays depending on phenotype

increased amount of the thermogenic form of adipose tissue that is composed of brown adipocytes (Mammalian Phenotype Ontology, MP_0000005)

Genes (37):
LEPR HDC CDKN1A UCP1 KL CAMKK2 ANKRD26 ACOT11 CSHL1 MRAP2 GRM1 FOXC2 C3 CDKN1B KDM3A HRH1 NOS3 CACNA1S PNPLA2 LIPE NPY6RP SIM1 GPR68 MYOG BRS3
PRLH LEP BBS1 CEBPA ASIP GNAS ADIPOR1 OPA3 BSCL2 FGF21 RYR1 CAV1

Link: http://www.informatics.jax.org/searches/Phat.cgi?id=MP:0000005
